Human papillomavirus KC5 E2 (gene: E2)
Homo sapiens, Enrichr library Virus-Host PPI P-HIPSTer 2020

Set type: human proteins that interact, or are predicted to interact, with a virus or viral protein
Resource: http://phipster.org/

Genes (60):
- TRIM28 (tripartite motif containing 28)
- MEX3C (mex-3 RNA binding family member C)
- CTNNB1 (catenin beta 1)
- BRCA1 (BRCA1 DNA repair associated)
- HSP90AA1 (heat shock protein 90 alpha family class A member 1)
- VCAM1 (vascular cell adhesion molecule 1)
- ANTXRL (ANTXR like)
- LILRB2 (leukocyte immunoglobulin like receptor B2)
- CDK2 (cyclin dependent kinase 2)
- CD8A (CD8 subunit alpha)
- FASLG (Fas ligand)
- PCLO (piccolo presynaptic cytomatrix protein)
- UBC (ubiquitin C)
- EP300 (EP300 lysine acetyltransferase)
- PFAS (phosphoribosylformylglycinamidine synthase)
- WASF1 (WASP family member 1)
- GRB2 (growth factor receptor bound protein 2)
- STAT3 (signal transducer and activator of transcription 3)
- FN1 (fibronectin 1)
- YWHAZ (tyrosine 3-monooxygenase/tryptophan 5-monooxygenase activation protein zeta)
- BAG3 (BAG cochaperone 3)
- VARS1 (valyl-tRNA synthetase 1)
- TARS1 (threonyl-tRNA synthetase 1)
- YWHAQ (tyrosine 3-monooxygenase/tryptophan 5-monooxygenase activation protein theta)
- STAT1 (signal transducer and activator of transcription 1)
- HSP90AB1 (heat shock protein 90 alpha family class B member 1)
- FMNL1 (formin like 1)
- DIAPH1 (diaphanous related formin 1)
- EVL (Enah/Vasp-like)
- SRC (SRC proto-oncogene, non-receptor tyrosine kinase)
- ESPN (espin)
- BRDT (bromodomain testis associated)
- PDE4D (phosphodiesterase 4D)
- CSNK2A1 (casein kinase 2 alpha 1)
- YWHAG (tyrosine 3-monooxygenase/tryptophan 5-monooxygenase activation protein gamma)
- ARRB2 (arrestin beta 2)
- ENAH (ENAH actin regulator)
- YWHAE (tyrosine 3-monooxygenase/tryptophan 5-monooxygenase activation protein epsilon)
- FBXO11 (F-box protein 11)
- TP53 (tumor protein p53)
- U2AF2 (U2 small nuclear RNA auxiliary factor 2)
- SFN (stratifin)
- LILRB1 (leukocyte immunoglobulin like receptor B1)
- PSMD1 (proteasome 26S subunit, non-ATPase 1)
- YWHAB (tyrosine 3-monooxygenase/tryptophan 5-monooxygenase activation protein beta)
- EGFR (epidermal growth factor receptor)
- ARHGEF4 (Rho guanine nucleotide exchange factor 4)
- SRPK2 (SRSF protein kinase 2)
- GSK3B (glycogen synthase kinase 3 beta)
- LRRK2 (leucine rich repeat kinase 2)
- ESR1 (estrogen receptor 1)
- HOXB2 (homeobox B2)
- YWHAH (tyrosine 3-monooxygenase/tryptophan 5-monooxygenase activation protein eta)
- TRIB3 (tribbles pseudokinase 3)
- TRIM66 (tripartite motif containing 66)
- ITGA4 (integrin subunit alpha 4)
- ATM (ATM serine/threonine kinase)
- EZR (ezrin)
- SYVN1 (synoviolin 1)
- NPNT (nephronectin)
